Organism: Sus scrofa
Source: Gene Ontology annotations
Aspect: molecular function
Evidence codes: IEA electronic annotation

Genes annotated directly (1):
- CD74 (CD74 molecule): enables, IEA

GO term: MHC class II protein binding, via antigen binding groove
Binding to the antigen binding groove of major histocompatibility complex class II molecules.
Identifier: GO:0042658
Synonyms: major histocompatibility complex class II protein binding, via antigen binding groove
Parent terms: is a MHC class II protein binding; part of MHC class II protein complex binding
